positive regulation of establishment of protein localization to telomere
Canis lupus familiaris, Gene Ontology annotations

Any process that activates or increases the frequency, rate or extent of establishment of protein localization to telomere.

Identifier: GO:1904851
Synonyms: positive regulation of establishment of protein localisation to telomere; positive regulation of establishment of protein localization to chromosome, telomeric region; up regulation of establishment of protein localisation to telomere; up regulation of establishment of protein localization to chromosome, telomeric region; up regulation of establishment of protein localization to telomere; up-regulation of establishment of protein localisation to telomere
Parent terms: is a regulation of establishment of protein localization to telomere; is a positive regulation of establishment of protein localization
Regulates: positively regulates establishment of protein localization to telomere
Aspect: biological process
Evidence codes: IEA electronic annotation

Genes annotated directly (1):
- WRAP53 (WD repeat containing antisense to TP53): involved in, IEA
